# clathrin heavy chain binding

Organism: Aspergillus nidulans FGSC A4
Source: Gene Ontology annotations
Aspect: molecular function
Evidence codes: IBA biological aspect of ancestor

Binding to a clathrin heavy chain.

Genes annotated directly (2):
- ANIA_05224 (ENTH domain protein): enables, IBA
- ANIA_02050 (clathrin light chain CLC1): enables, IBA

Identifier: GO:0032050
Parent terms: is a clathrin binding
